# CDK5 (cyclin dependent kinase 5)

Organism: Homo sapiens
Source: KEA3, PhosphoNetworks.rawKSI library
Content: substrates found on protein microarrays (PhosphoNetworks)

Substrates (174):
ABI2, ACAP2, ADM, APBB1, ARHGAP20, ASAP3, ASPSCR1, ATOH1, BCL3, BFAR, BPNT1, C19orf25, CAMKK1, CBL, CC2D1A, CCDC25, CCM2, CDK2AP1, CHEK2, CHGB, CNOT6, CPSF3, CRIP2, CRY1, CSAG2,
CSDE1, CSNK1G2, CSRP1, CSRP3, CTTN, CXXC1, DAXX, DAZAP1, DDX4, DHX29, DRAM1, EIF4A3, EIF4B, ERCC6L, ERF, ETF1, ETS1, ETV7, EXO5, EXOSC3, EYA2, EZH1, FAAP24, FAM110D, FGR,
FOXN3, GLE1, GPBP1L1, GTF2B, HAGH, HCLS1, HES1, HIRIP3, HNRNPH3, HSFX1, HSPA2, IL17B, IRF3, KHDRBS2, KHNYN, KLHL25, LCORL, LIG1, LINC00471, LZTFL1, MAGEA12, MAGEA9, MAGEB6, MAP4K5, MAPK12,
MAPK7, MATR3, MBNL3, MDFI, MDM2, MDM4, MIS18BP1, MLX, MORN1, MPP1, MTA1, MYRF, NFATC4, NIPBL, NOC2L, NUP107, NUP133, OLIG1, OLIG3, ORC1, ORC4, OTUD7B, PBX2, PDS5A, PHB2,
PIK3C3, PMS2P3, POP7, PPP1R13L, PPP2R1B, PRDM1, PRIM2, PRKAR1A, PSMC3, PTBP1, PTCD1, RAB18, RAD51, RAN, RBFOX2, RBM17, RBM46, RNF103, RNF114, RPA1, RPA2, RPS6KA2, RXRG, SARS1, SFMBT1,
SMAD3, SMAD4, SMYD2, SNCA, SNUPN, SOX10, SOX30, SPAG7, SRF, SRRM3, SRSF10, SSBP3, SSBP4, SSPN, SSX2, SSX3, SSX4, STK16, TBX20, TEAD3, TERF2IP, TFPT, TRIM24, TRIM26, TRIP10,
TRMT1L, TSC22D4, UBE2A, UBXN1, UPK3A, VAMP4, VHL, WDR45B, WWP1, XPA, XRCC1, XRCC4, ZBED1, ZCCHC8, ZDHHC11, ZHX1, ZIC4, ZMYM3, ZNF32, ZNF397, ZNF503, ZNF606, ZSCAN20, ZYX
